# PD138314

Organism: Homo sapiens
Source: Probes & Drugs

Targets (4):
- CTSB (cathepsin B): biochemical pActivity 6.69
- CTSK (cathepsin K): biochemical pActivity 6.03
- CTSL (cathepsin L): biochemical pActivity 6.21
- CTSS (cathepsin S): biochemical pActivity 6.75
